# maturation of 5.8S rRNA from tricistronic rRNA transcript (SSU-rRNA, 5.8S rRNA, LSU-rRNA)

Organism: Caenorhabditis elegans
Source: Gene Ontology annotations
Aspect: biological process
Evidence codes: IBA biological aspect of ancestor; IEA electronic annotation

Any process involved in the maturation of an rRNA molecule originally produced as part of a tricistronic rRNA transcript that contained the Small SubUnit (SSU) rRNA, the 5.8S rRNA, and the Large SubUnit (LSU) rRNA, in that order, from 5' to 3' along the primary transcript.

Genes annotated directly (3):
- bop-1 (Ribosome biogenesis protein BOP1 homolog): involved in, IEA
- lpd-7 (Pescadillo homolog): involved in, IEA
- wdr-12 (Ribosome biogenesis protein WDR12 homolog): involved in, IEA

Genes annotated directly: involved in, IBA (4):
- F44G4.1 (Brix domain-containing protein F44G4.1)
- F53E10.6 (RRP15-like protein)
- H06I04.3 (Putative rRNA methyltransferase;rRNA methyltransferase)
- W09C5.1 (Ribosome biogenesis protein NSA2 homolog)

Further genes annotated to more specific terms (24):
F54C9.9, ZK792.5, exos-8, T02H6.1, exos-1, eri-1, ZK1127.5, crn-4, Y54E5B.2, R02D3.8, rrsr-1, exos-3, M02B7.2, F57B10.8, exos-2, nol-9, exos-7, exos-9, rpl-37.1, F30A10.9, rpl-37.2, popl-1, crn-3, rps-21

Identifier: GO:0000466
Parent terms: is a maturation of 5.8S rRNA
Child terms with annotated genes: endonucleolytic cleavage in ITS1 to separate SSU-rRNA from 5.8S rRNA and LSU-rRNA from tricistronic rRNA transcript (SSU-rRNA, 5.8S rRNA, LSU-rRNA) (10); cleavage in ITS2 between 5.8S rRNA and LSU-rRNA of tricistronic rRNA transcript (SSU-rRNA, 5.8S rRNA, LSU-rRNA) (3); exonucleolytic trimming to generate mature 3'-end of 5.8S rRNA from tricistronic rRNA transcript (SSU-rRNA, 5.8S rRNA, LSU-rRNA) (11)
